Organism: Homo sapiens
Source: MSigDB 2026.2.Hs, GO biological process

Members (56):
- ANKRD24 (ankyrin repeat domain 24)
- ATP6V1B1 (ATPase H+ transporting V1 subunit B1)
- ATP8A2 (ATPase phospholipid transporting 8A2)
- CEP290 (centrosomal protein 290)
- CHD7 (chromodomain helicase DNA binding protein 7)
- CLRN2 (clarin 2)
- DCANP1 (dendritic cell associated nuclear protein 1)
- EDNRA (endothelin receptor type A)
- EPHB2 (EPH receptor B2)
- EYA1 (EYA transcriptional coactivator and phosphatase 1)
- FGFR2 (fibroblast growth factor receptor 2)
- GSC (goosecoid homeobox)
- HOXA1 (homeobox A1)
- HPN (hepsin)
- KCNQ1 (potassium voltage-gated channel subfamily Q member 1)
- MYO3A (myosin IIIA)
- MYO3B (myosin IIIB)
- MYO6 (myosin VI)
- NECTIN1 (nectin cell adhesion molecule 1)
- NECTIN3 (nectin cell adhesion molecule 3)
- NEUROG1 (neurogenin 1)
- NIPBL (NIPBL cohesin loading factor)
- NOG (noggin)
- OSR1 (odd-skipped related transcription factor 1)
- OSR2 (odd-skipped related transciption factor 2)
- OTOP1 (otopetrin 1)
- PAX2 (paired box 2)
- PAX8 (paired box 8)
- PDZD7 (PDZ domain containing 7)
- PLS1 (plastin 1)
- POU3F4 (POU class 3 homeobox 4)
- PROX1 (prospero homeobox 1)
- REST (RE1 silencing transcription factor)
- SIX1 (SIX homeobox 1)
- SLC44A4 (solute carrier family 44 member 4)
- SOBP (sine oculis binding protein homolog)
- SOD1 (superoxide dismutase 1)
- SOX9 (SRY-box transcription factor 9)
- SPARC (secreted protein acidic and cysteine rich)
- STOX1 (storkhead box 1)
- STRC (stereocilin)
- TBX1 (T-box transcription factor 1)
- TBX18 (T-box transcription factor 18)
- TBX2 (T-box transcription factor 2)
- TBX3 (T-box transcription factor 3)
- TCAP (titin-cap)
- TFAP2A (transcription factor AP-2 alpha)
- TIFAB (TIFA inhibitor)
- TMIE (transmembrane inner ear)
- TPRN (taperin)
- TTC39C (tetratricopeptide repeat domain 39C)
- TWIST1 (twist family bHLH transcription factor 1)
- USH1C (USH1 protein network component harmonin)
- WHRN (whirlin)
- ZIC1 (Zic family zinc finger 1)
- ZIC3 (Zic family zinc finger 3)

Gene set: GOBP_EAR_MORPHOGENESIS
ear morphogenesis
Exact source: GO:0042471
